Disease: spermatogenic failure 73
Species: Xenopus tropicalis
Database: Alliance of Genome Resources disease annotations
Description: A spermatogenic failure characterized by nonobstructive azoospermia due to meiotic arrest that has material basis in homozygous or compound heterozygous mutation in the MOV10L1 gene on chromosome 22q13.33.
Identifier: DOID:0070572
Synonyms: SPGF73
Parent terms: is a autosomal recessive disease; is a spermatogenic failure
Evidence codes: IEA electronic annotation

Associated genes (1):
- mov10l1 (Mov10 like RNA helicase 1): implicated via orthology, IEA based on MOV10L1 (Hsa)
